GO term: L-dopa decarboxylase activity
Species: Mus musculus
Database: Gene Ontology annotations
Description: Catalysis of the reaction: L-dopa + H+ = CO2 + dopamine.
Identifier: GO:0036468
Synonyms: 4-dihydroxyl-L-phenylalanine decarboxylase activity; DDC activity
Parent terms: is a aromatic-L-amino-acid decarboxylase activity
Aspect: molecular function
Evidence codes: IEA electronic annotation; ISO sequence orthology; ISS sequence or structural similarity

Genes annotated directly (1):
- Ddc (dopa decarboxylase): enables, ISS; ISO; IEA
